Organism: Mus musculus
Source: miEAA, miRBase Chromosomes precursor

microRNAs (53):
mmu-mir-1929, mmu-mir-378d, mmu-mir-6917, mmu-mir-3473b, mmu-mir-7659, mmu-mir-6916, mmu-mir-6411, mmu-mir-6906, mmu-mir-6412, mmu-mir-6408, mmu-mir-6915, mmu-mir-7663, mmu-mir-5104, mmu-mir-6909, mmu-mir-7662, mmu-mir-1930, mmu-mir-1982, mmu-mir-1191b, mmu-mir-6907, mmu-mir-7688, mmu-mir-678, mmu-mir-1931, mmu-mir-7215, mmu-mir-3058, mmu-mir-6413,
mmu-mir-6914, mmu-mir-26a-2, mmu-mir-3059, mmu-mir-5615-1, mmu-mir-1251, mmu-mir-8104, mmu-mir-6913, mmu-mir-6410, mmu-mir-7211, mmu-mir-6912, mmu-mir-466j, mmu-mir-12180, mmu-mir-763, mmu-mir-331, mmu-mir-6910, mmu-mir-6911, mmu-mir-6409, mmu-mir-6905, mmu-let-7i, mmu-mir-546, mmu-mir-3057, mmu-mir-677, mmu-mir-3966, mmu-mir-135a-2, mmu-mir-6908,
mmu-mir-8105, mmu-mir-5615-2, mmu-mir-5108

microRNA set: Chromosome 10
